Organism: Caenorhabditis elegans
Source: WormBase phenotype annotations
Further genes annotated only to more specific terms: 473

Genes whose perturbation gives this phenotype (198):
- aars-2: (RNAi) WBPaper00038381
- adr-1: (RNAi) WBPaper00038381
- algn-2: (RNAi) WBPaper00038381
- aos-1: (RNAi) WBPaper00024497; (RNAi) WBPaper00038381
- apc-1: (RNAi) WBPaper00038381
- apc-11: (RNAi) WBPaper00038381
- aps-3: (RNAi) WBPaper00038381
- arp-11: (RNAi) WBPaper00038381
- atln-1: (RNAi) WBPaper00038381
- bath-44: (RNAi) WBPaper00038381
- bcas-2: (RNAi) WBPaper00038381
- C06H2.7: (allele) WBPaper00036214
- C14C11.4: (RNAi) WBPaper00038381
- C36A4.4: (RNAi) WBPaper00038381
- cbp-1: (RNAi) WBPaper00038381
- cdc-26: (RNAi) WBPaper00038381
- cdk-1: (RNAi) WBPaper00004215
- ceh-18: (allele) WB:WBVar00088899
- cir-1: (RNAi) WBPaper00036278
- clec-208: (RNAi) WBPaper00038381
- cogc-2: (RNAi) WBPaper00024497; (RNAi) WBPaper00038381
- cogc-4: (RNAi) WBPaper00038381
- cpf-1: (RNAi) WBPaper00030790
- cra-1: (RNAi) WBPaper00024497
- csn-5: (RNAi) WBPaper00005583
- cTel54X.2: (RNAi) WBPaper00004215
- cyb-1: (RNAi) WBPaper00024497
- cyp-31A2: (RNAi) WBPaper00024497
- czw-1: (RNAi) WBPaper00038381
- D2005.1: (RNAi) WBPaper00038381
- dad-1: (RNAi) WBPaper00038381; (RNAi) WBPaper00045573
- dbd-5: (RNAi) WBPaper00006039
- dgtr-1: (RNAi) WBPaper00038381
- dhc-3 (Dynein Heavy Chain): (RNAi) WBPaper00038381
- dlc-1: (RNAi) WBPaper00038381
- dpm-1 (Dolichol-phosphate mannosyltransferase subunit 1): (RNAi) WBPaper00045573
- dss-1: (allele) WBPaper00031869; (RNAi) WBPaper00031869
- dvc-1: (RNAi) WBPaper00038381
- eef-2: (RNAi) WBPaper00038381
- egg-3: (RNAi) WBPaper00024497
- egg-4: (RNAi) WBPaper00038381
- egg-5: (RNAi) WBPaper00038381
- egg-6: (RNAi) WBPaper00038381
- egrh-1 (Early growth response factor homolog 1): (RNAi) WBPaper00037082
- eif-3.D: (RNAi) WBPaper00038381
- eif-3.E: (RNAi) WBPaper00038381
- elo-5: (RNAi) WBPaper00024532
- emb-1: (RNAi) WBPaper00038381
- emb-8: (RNAi) WBPaper00024497
- erh-2: (RNAi) WBPaper00038381
- etc-1: (RNAi) WBPaper00038381
- etr-1: (RNAi) WBPaper00024497
- F21D12.2: (RNAi) WBPaper00038381
- F22G12.3: (RNAi) WBPaper00038381
- F26C11.3: (RNAi) WBPaper00038381
- F32D8.13: (RNAi) WBPaper00038381
- F32D8.5: (RNAi) WBPaper00038381
- F35C5.3: (RNAi) WBPaper00038381
- F37C12.14: (RNAi) WBPaper00038381
- F38A1.8 (SRP54-type proteins GTP-binding domain-containing protein): (RNAi) WBPaper00038381
- F48G7.5: (RNAi) WBPaper00038381
- F55B11.2: (RNAi) WBPaper00038381
- fbxa-215 (F-box domain-containing protein): (RNAi) WBPaper00038381
- fbxa-6: (RNAi) WBPaper00004215
- fem-3 (Sex-determination protein fem-3): (allele) WBPaper00031962; (RNAi) WBPaper00038381
- folt-1: (allele) WBPaper00036214
- gei-4 (BZIP domain-containing protein): (RNAi) WBPaper00038381
- gld-1: (RNAi) WBPaper00005966
- gld-3: (RNAi) WBPaper00038381
- gls-1: (RNAi) WBPaper00033153
- gpa-12: (RNAi) WBPaper00006266
- gpaa-1: (RNAi) WBPaper00040722
- hmg-3: (RNAi) WBPaper00038381
- hpl-2: (RNAi) WBPaper00005176
- hrpa-1: (RNAi) WBPaper00003988
- hrpr-1: (RNAi) WBPaper00024309
- hst-2: (RNAi) WBPaper00045573
- ifet-1: (RNAi) WBPaper00044315
- ima-3: (RNAi) WBPaper00004711; (RNAi) WBPaper00038381
- ins-17: (RNAi) WBPaper00038381
- ints-6: (RNAi) WBPaper00028418
- jmjd-3.1: (RNAi) WBPaper00030964
- kgb-1 (GLH-binding kinase 1): (allele) WBPaper00031869
- larp-1: (allele) WBPaper00031914
- mcm-6: (RNAi) WBPaper00038381
- mdt-15: (RNAi) WBPaper00038381
- mdt-18: (RNAi) WBPaper00038381
- mdt-19: (RNAi) WBPaper00024497
- mdt-6: (allele) WBPaper00004853; (RNAi) WBPaper00004853
- mfsd-13.2: (RNAi) WBPaper00038381
- mir-1832.1: (RNAi) WBPaper00024497
- mrpl-45: (RNAi) WBPaper00031869
- mrpl-47: (RNAi) WBPaper00038381
- nex-3: (RNAi) WBPaper00024497
- nhr-112 (Nuclear receptor domain-containing protein): (RNAi) WBPaper00038381
- nkb-1: (RNAi) WBPaper00038381
- noa-1: (RNAi) WBPaper00040722
- noah-2: (RNAi) WBPaper00038381
- npr-30: (RNAi) WBPaper00004215
- nspb-1: (RNAi) WBPaper00038381
- nspb-2: (RNAi) WBPaper00038381
- nspb-3: (RNAi) WBPaper00038381
- nspb-4: (RNAi) WBPaper00038381
- nspb-5: (RNAi) WBPaper00038381
- nssp-34: (RNAi) WBPaper00038381
- oma-1: (RNAi) WBPaper00038381; (RNAi) WBPaper00044315
- oma-2: (RNAi) WBPaper00044315
- pap-1: (RNAi) WBPaper00038381
- pcn-1: (RNAi) WBPaper00038381
- pdha-1: (RNAi) WBPaper00024497
- perm-1: (RNAi) WBPaper00038381
- perm-5: (RNAi) WBPaper00024497
- pgm-3: (RNAi) WBPaper00038381
- phb-1: (RNAi) WBPaper00006039
- phb-2: (RNAi) WBPaper00006039
- pigk-1: (RNAi) WBPaper00040722
- pigo-1: (RNAi) WBPaper00040722
- pigu-1: (RNAi) WBPaper00040722
- pigv-1: (RNAi) WBPaper00040722
- pitp-1: (RNAi) WBPaper00038381
- plk-1: (RNAi) WBPaper00038381
- pod-1: (RNAi) WBPaper00038381
- ptc-1: (RNAi) WBPaper00004265
- ptr-2: (RNAi) WBPaper00038381
- puf-5: (RNAi) WBPaper00029045
- puf-6: (RNAi) WBPaper00029045
- puf-7: (RNAi) WBPaper00029045
- R09E10.6: (RNAi) WBPaper00038381
- R186.3: (RNAi) WBPaper00038381
- R186.8: (RNAi) WBPaper00038381
- rab-1: (RNAi) WBPaper00025163
- rab-6.2: (RNAi) WBPaper00038381
- rab-8: (RNAi) WBPaper00038381
- ral-1: (RNAi) WBPaper00038381
- rbm-25: (RNAi) WBPaper00030790
- rig-6: (RNAi) WBPaper00038381
- riok-1: (RNAi) WBPaper00045385
- rmd-1: (RNAi) WBPaper00038381
- rme-8: (RNAi) WBPaper00038381
- rpb-11: (RNAi) WBPaper00024497
- rps-17: (RNAi) WBPaper00038381
- rsp-5: (RNAi) WBPaper00004261
- rsp-6: (RNAi) WBPaper00004261
- rsp-8: (RNAi) WBPaper00024497
- sca-1: (RNAi) WBPaper00038381
- sec-23: (RNAi) WBPaper00006236
- sec-24.2: (RNAi) WBPaper00038381
- sec-5: (RNAi) WBPaper00038381
- smk-1: (RNAi) WBPaper00024497
- sna-3: (RNAi) WBPaper00038381
- spe-4: (allele) WBPaper00001075
- spe-5: (allele) WBPaper00001075
- spin-2: (RNAi) WBPaper00038381
- spk-1: (RNAi) WBPaper00038381
- sptf-3 (Specificity protein transcription factor 3): (RNAi) WBPaper00038381
- sqt-1: (RNAi) WBPaper00038381
- sqv-5: (allele) WBPaper00003405; (RNAi) WBPaper00005868
- stt-3: (RNAi) WBPaper00045573
- syp-1: (RNAi) WBPaper00035521
- T01C3.11: (RNAi) WBPaper00038381
- T02H6.11: (RNAi) WBPaper00038381
- T02H6.3: (RNAi) WBPaper00038381
- T04A8.7: (RNAi) WBPaper00038381
- tag-335: (RNAi) WBPaper00038381
- tat-5: (allele) WBPaper00040428
- thoc-2 (THO complex subunit 2): (RNAi) WBPaper00038381
- tiar-1: (allele) WBPaper00044006
- tkr-3: (RNAi) WBPaper00038381
- top-1: (RNAi) WBPaper00004689
- top-3A: (RNAi) WBPaper00004118
- tost-1: (RNAi) WBPaper00038381
- tpxl-1: (RNAi) WBPaper00038381
- trd-1: (RNAi) WBPaper00038381
- txdc-9 (Thioredoxin domain-containing protein 9): (RNAi) WBPaper00038381
- ucr-1: (RNAi) WBPaper00038381
- unc-112: (allele) WBPaper00059757
- unc-32: (RNAi) WBPaper00038381
- unc-37: (RNAi) WBPaper00024497; (RNAi) WBPaper00038381
- unc-62: (RNAi) WBPaper00024497
- uri-1: (RNAi) WBPaper00038381
- use-1 (Vesicle transport protein USE1): (RNAi) WBPaper00038381
- vab-15: (RNAi) WBPaper00038381
- vha-12: (RNAi) WBPaper00038381
- vha-8: (RNAi) WBPaper00006007
- vps-45: (RNAi) WBPaper00038381
- vtip-1: (RNAi) WBPaper00038381
- wee-1.3: (RNAi) WBPaper00005198
- Y41E3.1: (RNAi) WBPaper00038381
- Y48E1B.17 (PIG-P domain-containing protein): (RNAi) WBPaper00040722
- Y51A2A.4: (RNAi) WBPaper00038381
- Y51H7C.41: (RNAi) WBPaper00038381
- Y54G2A.15: (RNAi) WBPaper00038381
- Y54H5A.2: (RNAi) WBPaper00038381
- Y57G7A.5: (RNAi) WBPaper00038381
- Y71H2B.12: (RNAi) WBPaper00024497
- ZC376.8: (RNAi) WBPaper00038381
- ZK686.3: (RNAi) WBPaper00038381
- zmp-2 (Matrix metalloproteinase-B): (RNAi) WBPaper00038381

Phenotype: oogenesis variant
Any aberrancy in the processes that influence the generation and maturation of oocytes compared to control animals.
Identifier: WBPhenotype:0000186
Synonyms: oocyte germ cell differentiation abnormal
Parent terms: is a germ cell development variant; is a germ cell differentiation variant
Child terms with annotated genes: meiotic progression during oogenesis variant (488); precocious oogenesis (5); oocyte number decreased (357); multiple nuclei oocyte (68); oocytes lack nucleus (119)
